Organism: Mus musculus
Source: singleCellBase
Tissue: Cerebella

Markers, PMID 30220501 (2):
Lmx1a, Msx1

Cell type: Roof plate, Cerebella
Papers: A Single-Cell Transcriptional Atlas of the Developing Murine Cerebellum
